autosomal dominant nocturnal frontal lobe epilepsy 1
Homo sapiens, Rat Genome Database disease ontology annotations

An autosomal dominant nocturnal frontal lobe epilepsy that has material basis in heterozygous mutation in the CHRNA4 gene on chromosome 20q13.

Identifier: DOID:0060682
Synonyms: ENFL1; epilepsy, nocturnal frontal lobe, 1; epilepsy, nocturnal frontal lobe, type 1
Parent terms: is a autosomal dominant nocturnal frontal lobe epilepsy
Evidence codes: EXP inferred from experiment; IAGP association of genotype and phenotype

Genes annotated directly (1):
- CHRNA4 (cholinergic receptor nicotinic alpha 4 subunit): EXP from CTD; IAGP from ClinVar PMID:10563623; IAGP from ClinVar PMID:16222669; 4 more | susceptibility, IAGP from OMIM
